Gene set: JHUEM1
Species: Homo sapiens
Database: Harmonizome dataset CCLE Cell Line Gene CNV Profiles
Description: A immortal human uterus-derived cell line cell that has the characteristics: Japanese uterine endometrioid adenocarcinoma G2. Said CA125, CEA producing. (Cell Line Ontology, CLO_0050873)
Set type: cell line
Association: gene-cell line associations by copy number variation of gene across cell lines
Measurement: copy number variation by microarray

High copy number (13):
PDE4B, LOC401010, EYA4, FARP1, NRP2, GOLGA6L9, RPS17, UBE2Q2P2, GOLGA8EP, HERC2P7, RAB40A, GLIDR, LINC00965

Low copy number (48):
- MYLK4 (myosin light chain kinase family member 4)
- GOLGA8T (golgin A8 family member T)
- GAK (cyclin G associated kinase)
- ANKRD20A1 (ankyrin repeat domain 20 family member A1)
- MYO7A (myosin VIIA)
- MTSS1 (MTSS I-BAR domain containing 1)
- DHX30 (DExH-box helicase 30)
- OR2J2 (olfactory receptor family 2 subfamily J member 2)
- LUZP2 (leucine zipper protein 2)
- ARNT (aryl hydrocarbon receptor nuclear translocator)
- SDC2 (syndecan 2)
- OR2T34 (olfactory receptor family 2 subfamily T member 34)
- BRAF (B-Raf proto-oncogene, serine/threonine kinase)
- ANKMY1 (ankyrin repeat and MYND domain containing 1)
- AFF1 (ALF transcription elongation factor 1)
- CEP128 (centrosomal protein 128)
- OSBPL6 (oxysterol binding protein like 6)
- LINC01270 (long independently transcribed non-coding RNA 1270)
- PKNOX2 (PBX/knotted 1 homeobox 2)
- GYPC (glycophorin C (Gerbich blood group))
- GABRB1 (gamma-aminobutyric acid type A receptor subunit beta1)
- AGAP4 (ArfGAP with GTPase domain, ankyrin repeat and PH domain 4)
- WASHC2C (WASH complex subunit 2C)
- TGFBR3 (transforming growth factor beta receptor 3)
- GLI2 (GLI family zinc finger 2)
- RBL2 (RB transcriptional corepressor like 2)
- PLA2G6 (phospholipase A2 group VI)
- BCL11B (BCL11 transcription factor B)
- STK10 (serine/threonine kinase 10)
- VCAN (versican)
- ZBTB20 (zinc finger and BTB domain containing 20)
- ATXN1 (ataxin 1)
- SLC6A12 (solute carrier family 6 member 12)
- NFYB (nuclear transcription factor Y subunit beta)
- ADAD2 (adenosine deaminase domain containing 2)
- PIGZ (phosphatidylinositol glycan anchor biosynthesis class Z (Gwada blood group))
- SRRM3 (serine/arginine repetitive matrix 3)
- OR2T10 (olfactory receptor family 2 subfamily T member 10)
- OR2T11 (olfactory receptor family 2 subfamily T member 11)
- SPECC1L (sperm antigen with calponin homology and coiled-coil domains 1 like)
- CDH10 (cadherin 10)
- NCBP2AS2 (NCBP2 antisense 2 (head to head))
- NCBP2 (nuclear cap binding protein subunit 2)
- ADCY2 (adenylate cyclase 2)
- USH2A (usherin)
- FAR2P1 (fatty acyl-CoA reductase 2 pseudogene 1)
- ERBB2 (erb-b2 receptor tyrosine kinase 2)
- LRP5L (LDL receptor related protein 5 like (pseudogene))
